Phenotype: pale spleen
Species: Mus musculus
Database: Mouse Genome Informatics, Mammalian Phenotype annotations of single-gene genotypes
Description: spleen lacks normal reddish coloration; often occurs with a bloodless or reduced vasculature condition
Identifier: MP:0009246
Parent terms: is a abnormal spleen morphology

Genes whose perturbation gives this phenotype (7):
- Asah1 (N-acylsphingosine amidohydrolase 1): Asah1<tm1Medin>/Asah1<tm1Medin> PMID:23681708
- Gata1 (GATA binding protein 1): Gata1<tm1Mym>/Gata1<+> PMID:9657742
- Alpl (alkaline phosphatase, liver/bone/kidney): Alpl<tm1Jlm>/Alpl<tm1Jlm> PMID:9056646
- Rasa3 (RAS p21 protein activator 3): Rasa3<scat>/Rasa3<scat> PMID:22773809
- Ifng (interferon gamma): Ifng<tm1Ts>/Ifng<tm1Ts> PMID:9531602
- anx (anorexia): anx/anx PMID:6595305
- Fen1 (flap structure specific endonuclease 1): Fen1<tm1Bhsh>/Fen1<tm1Bhsh> PMID:17283043
